Organism: Danio rerio
Source: Gene Ontology annotations
Aspect: biological process
Evidence codes: IBA biological aspect of ancestor

Genes annotated directly (2):
- cd58 (CD58 molecule): involved in, IBA
- si:dkey-11f4.16 (si:dkey-11f4.16): involved in, IBA

Further genes annotated to more specific terms (4):
- ifnphi3 (interferon phi 3)
- rabl3 (RAB, member of RAS oncogene family-like 3)
- si:ch73-40a2.1 (si:ch73-40a2.1)
- jak3 (Janus kinase 3 (a protein tyrosine kinase, leukocyte))

GO term: natural killer cell activation
The change in morphology and behavior of a natural killer cell in response to a cytokine, chemokine, cellular ligand, or soluble factor.
Identifier: GO:0030101
Synonyms: NK cell activation
Parent terms: is a lymphocyte activation
Child terms with annotated genes: natural killer cell differentiation (3); natural killer cell activation involved in immune response (1)
